Infections of genitourinary tract during pregnancy
Homo sapiens, Enrichr library PheWeb 2019

Set type: genes mapped to variants associated with a trait
Resource: http://pheweb.sph.umich.edu/

Genes (19):
- HRH4 (histamine receptor H4)
- GRIA3 (glutamate ionotropic receptor AMPA type subunit 3)
- CDH13 (cadherin 13)
- RP11-383H13.1
- FMR1 (fragile X messenger ribonucleoprotein 1)
- OLFM4 (olfactomedin 4)
- MTA3 (metastasis associated 1 family member 3)
- OTOL1 (otolin 1)
- IL1RAPL1 (interleukin 1 receptor accessory protein like 1)
- SLC39A11 (solute carrier family 39 member 11)
- GPNMB (glycoprotein nmb)
- ATG4C (autophagy related 4C cysteine peptidase)
- COL21A1 (collagen type XXI alpha 1 chain)
- COX7C (cytochrome c oxidase subunit 7C)
- NCK2 (NCK adaptor protein 2)
- PRR20A (proline rich 20A)
- SLITRK2 (SLIT and NTRK like family member 2)
- B3GALT1 (beta-1,3-galactosyltransferase 1)
- ETS1 (ETS proto-oncogene 1, transcription factor)
